Organism: Mus musculus
Source: Mouse Genome Informatics, Mammalian Phenotype annotations of single-gene genotypes

Genes whose perturbation gives this phenotype (4):
- Casz1 (castor zinc finger 1): Casz1<Gt(CJ0565)Wtsi>/Casz1<Gt(CJ0565)Wtsi> PMID:25190801
- Xirp2 (xin actin-binding repeat containing 2): Xirp2<tm1Jl>/Xirp2<tm1Jl> PMID:20360251
- Rxra (retinoid X receptor alpha): Rxra<tm1Rev>/Rxra<tm1Rev> PMID:8823298; Rxra<tm1.1Pcn>/Rxra<tm1.1Pcn> PMID:19255444
- Zfpm2 (zinc finger protein, multitype 2): Zfpm2<tm1Sho>/Zfpm2<tm1Sho> PMID:10892744

Phenotype: ventricular myocardium compact layer hypoplasia
decrease in the number of normal cells in normal arrangement in the ventricular myocardium compact layer, typically resulting in decreased size
Identifier: MP:0010640
Synonyms: ventricle myocardium compact layer hypoplasia; ventricular myocardium compact zone hypoplasia
Parent terms: is a abnormal myocardium compact layer morphology; is a ventricle myocardium hypoplasia
